Phenotype: decreased pancreatic islet number
Species: Mus musculus
Database: Mouse Genome Informatics, Mammalian Phenotype annotations of single-gene genotypes
Description: reduction in the number of the clusters of hormone-producing cells that are scattered throughout the pancreas
Identifier: MP:0009168
Synonyms: decreased islands of Langerhans number; decreased islet cell number; decreased islet of Langerhans number; reduced islands of Langerhans number; reduced islet cell number; reduced islet of Langerhans number
Parent terms: is a abnormal pancreatic islet number
Child terms with annotated genes: absent pancreatic islets (4)

Genes whose perturbation gives this phenotype (14):
- Bmal1 (basic helix-loop-helix ARNT like 1): Bmal1<tm1Bra>/Bmal1<tm1Bra> PMID:20562852
- Hnf1b (HNF1 homeobox B): Hnf1b<tm2Ics>/Hnf1b<+> PMID:33527355
- Pdx1 (pancreatic and duodenal homeobox 1): Pdx1<tm1Ted>/Pdx1<+> PMID:12697734
- Tk1 (thymidine kinase 1): Tk1<tm1Vnd>/Tk1<tm1Vnd> PMID:12559842
- Ncoa5 (nuclear receptor coactivator 5): Ncoa5<tm1Hxia>/Ncoa5<+> PMID:24332041
- Manf (mesencephalic astrocyte-derived neurotrophic factor): Manf<tm1a(KOMP)Wtsi>/Manf<tm1a(KOMP)Wtsi> PMID:24726366
- E2f1 (E2F transcription factor 1): E2f1<tm1Njd>/E2f1<tm1Njd> PMID:15124020
- Sertad1 (SERTA domain containing 1): Sertad1<tm1Srn>/Sertad1<tm1Srn> PMID:20090907
- Cacna1d (calcium channel, voltage-dependent, L type, alpha 1D subunit): Cacna1d<tm1Hssh>/Cacna1d<tm1Hssh> PMID:11581302
- Afmid (arylformamidase): Afmid<tm1b(EUCOMM)Wtsi>/Afmid<tm1b(EUCOMM)Wtsi> PMID:26432886
- Sec23b (SEC23 homolog B, COPII coat complex component): Sec23b<Gt(AD0407)Wtsi>/Sec23b<Gt(AD0407)Wtsi> PMID:22745161
- Pitpna (phosphatidylinositol transfer protein, alpha): Pitpna<tm1Vab>/Pitpna<tm1Vab> PMID:12788952; Pitpna<Gt(OST1152)Lex>/Pitpna<Gt(OST1152)Lex> PMID:12788952
- Pkd1 (polycystin 1, transient receptor potential channel interacting): Pkd1<tm1Jzh>/Pkd1<tm1Jzh> PMID:9326937; Pkd1<tm1Jzh>/Pkd1<+> PMID:11689485
- Icos (inducible T cell co-stimulator): Icos<tm1Flv>/Icos<+> PMID:18292537

Further genes annotated to more specific terms (4):
- Pbx1 (pre B cell leukemia homeobox 1)
- Cys1 (cystin 1)
- Neurod1 (neurogenic differentiation 1)
- Neurog3 (neurogenin 3)
